Organism: Homo sapiens
Source: miEAA, GO Annotations indirect mature

microRNAs (27):
- hsa-let-7a-5p
- hsa-miR-106b-5p
- hsa-miR-10a-5p
- hsa-miR-1226-5p
- hsa-miR-124-3p
- hsa-miR-1268a
- hsa-miR-1268b
- hsa-miR-17-5p
- hsa-miR-182-5p
- hsa-miR-192-5p
- hsa-miR-21-5p
- hsa-miR-218-5p
- hsa-miR-26b-5p
- hsa-miR-335-5p
- hsa-miR-3616-3p
- hsa-miR-3620-3p
- hsa-miR-3661
- hsa-miR-3908
- hsa-miR-3937
- hsa-miR-4511
- hsa-miR-4710
- hsa-miR-4721
- hsa-miR-500b-3p
- hsa-miR-542-3p
- hsa-miR-615-3p
- hsa-miR-631
- hsa-miR-93-5p

microRNA set: voltage-gated monoatomic ion channel activity (GO:0005244)
